Organism: Drosophila melanogaster
Source: FlyBase gene groups

Members (5):
- Ogg1 (8-oxoguanine DNA glycosylase)
- Nthl1 (Nth-like DNA glycosylase 1)
- Tdg (Thymine DNA glycosylase)
- RpS3 (Ribosomal protein S3)
- Smug (Single-strand-selective monofunctional uracil-DNA glycosylase)

Gene group: Dna n-glycosylases (DNA-GLY)
Identifier: FBgg0001363
Parent terms: subgroup of N-glycosyl hydrolases (NGH)
